# heterotrimeric G-protein binding

Organism: Bos taurus
Source: Gene Ontology annotations
Aspect: molecular function
Evidence codes: IDA direct assay; IEA electronic annotation

Binding to a heterotrimeric G-protein.

Genes annotated directly (1):
- NME2 (NME/NM23 nucleoside diphosphate kinase 2): enables, IDA PMID:12486123

Genes annotated directly: enables, IEA (5):
ADRA2A CAV2 CETN2 CETN4 DRD2

Identifier: GO:0032795
Parent terms: is a protein-containing complex binding
